Organism: Mus musculus
Source: miEAA, miRBase Family precursor

microRNAs (2):
mmu-mir-378a, mmu-mir-378b

microRNA set: mir-378
